Primary hypercortisolism
Homo sapiens, Human Phenotype Ontology gene annotations

Hypercortisolemia associated with a primary defect of the adrenal gland leading to overproduction of cortisol.

Identifier: HP:0001579
Parent terms: is a Increased circulating cortisol level

Genes with this phenotype in their diseases (7):
- PDE11A (phosphodiesterase 11A): pigmented nodular adrenocortical disease, primary, 2 (OMIM:610475)
- CDKN1B (cyclin dependent kinase inhibitor 1B): Multiple endocrine neoplasia type 1 (ORPHA:652, occasional)
- PRKAR1A (protein kinase cAMP-dependent type I regulatory subunit alpha): pigmented nodular adrenocortical disease, primary, 1 (OMIM:610489)
- GNAS (GNAS complex locus): McCune-Albright syndrome (ORPHA:562, very rare); ACTH-independent macronodular adrenal hyperplasia 1 (OMIM:219080)
- CDKN2B (cyclin dependent kinase inhibitor 2B): Multiple endocrine neoplasia type 1 (ORPHA:652, occasional)
- MEN1 (menin 1): Multiple endocrine neoplasia type 1 (ORPHA:652, occasional)
- PRKACA (protein kinase cAMP-activated catalytic subunit alpha): pigmented nodular adrenocortical disease, primary, 4 (OMIM:615830)
